Organism: Homo sapiens
Source: Enrichr library Elsevier Pathway Collection
Set type: genes taking part in a curated pathway
Resource: http://www.transgene.ru/disease-pathways/

Genes (19):
- RAF1 (Raf-1 proto-oncogene, serine/threonine kinase)
- MAPK3 (mitogen-activated protein kinase 3)
- MYLK (myosin light chain kinase)
- ACTA2 (actin alpha 2, smooth muscle)
- MYL9 (myosin light chain 9)
- GNA11 (G protein subunit alpha 11)
- MAP2K1 (mitogen-activated protein kinase kinase 1)
- ADRA1A (adrenoceptor alpha 1A)
- CALD1 (caldesmon 1)
- MAPK1 (mitogen-activated protein kinase 1)
- RASGRP1 (RAS guanyl releasing protein 1)
- GNAQ (G protein subunit alpha q)
- MAP2K2 (mitogen-activated protein kinase kinase 2)
- ADRA1D (adrenoceptor alpha 1D)
- ADRA1B (adrenoceptor alpha 1B)
- RASGRF1 (Ras protein specific guanine nucleotide releasing factor 1)
- PLCB1 (phospholipase C beta 1)
- ITPR1 (inositol 1,4,5-trisphosphate receptor type 1)
- PPP1R14A (protein phosphatase 1 regulatory inhibitor subunit 14A)

Gene list: ADRA1 -> Vasoconstriction
